Compound: Urolithin D
Species: Homo sapiens
Database: Probes & Drugs

Targets (8):
- GALNT1 (polypeptide N-acetylgalactosaminyltransferase 1): biochemical pActivity 5.61
- GALNT10 (polypeptide N-acetylgalactosaminyltransferase 10): biochemical pActivity 6.48
- GALNT13 (polypeptide N-acetylgalactosaminyltransferase 13): biochemical pActivity 4.86
- GALNT14 (polypeptide N-acetylgalactosaminyltransferase 14): biochemical pActivity 6.34
- GALNT2 (polypeptide N-acetylgalactosaminyltransferase 2): biochemical pActivity 5.9; cellular pActivity 5.97
- GALNT3 (polypeptide N-acetylgalactosaminyltransferase 3): biochemical pActivity 5.79
- GALNT6 (polypeptide N-acetylgalactosaminyltransferase 6): biochemical pActivity 5.74
- PKLR (pyruvate kinase L/R): biochemical pActivity 7.55
